Organism: Homo sapiens
Source: GenCC gene-disease validity submissions

Genes (1):
- LDHB (lactate dehydrogenase B): supportive (autosomal dominant, Orphanet); limited (autosomal recessive, PanelApp Australia) PMID:6383647

Disease: glycogen storage disease due to lactate dehydrogenase H-subunit deficiency
Identifier: MONDO:0013587
